tetrahydrofolylpolyglutamate metabolic process
Sus scrofa, Gene Ontology annotations

The chemical reactions and pathways involving tetrahydrofolylpolyglutamate, a folate derivative comprising tetrahydrofolate attached to a chain of glutamate residues.

Identifier: GO:0046900
Synonyms: tetrahydrofolyl-[Glu](n) metabolic process; tetrahydrofolyl-[Glu](n) metabolism; tetrahydrofolylpolyglutamate metabolism
Parent terms: is a folic acid-containing compound metabolic process
Child terms with annotated genes: tetrahydrofolylpolyglutamate biosynthetic process (1)
Aspect: biological process
Evidence codes: IBA biological aspect of ancestor

Genes annotated directly (1):
- GGH (gamma-glutamyl hydrolase): involved in, IBA

Further genes annotated to more specific terms (1):
- FPGS (folylpolyglutamate synthase)
